# neuroblast differentiation (GO:0014016)

Organism: Homo sapiens
Source: miEAA, GO Annotations indirect mature

microRNAs (78):
hsa-miR-4665-5p, hsa-miR-625-5p, hsa-miR-607, hsa-miR-552-5p, hsa-miR-6129, hsa-miR-3679-3p, hsa-miR-7-2-3p, hsa-miR-4723-5p, hsa-miR-5688, hsa-miR-7106-5p, hsa-miR-122-5p, hsa-miR-495-3p, hsa-miR-1233-5p, hsa-miR-6778-5p, hsa-miR-4525, hsa-miR-4769-5p, hsa-miR-4271, hsa-miR-642a-5p, hsa-miR-4533, hsa-miR-6748-3p, hsa-miR-4433b-3p, hsa-miR-302c-5p, hsa-miR-4447, hsa-miR-4779, hsa-miR-3185,
hsa-miR-6758-5p, hsa-miR-5584-3p, hsa-miR-4446-5p, hsa-miR-10a-3p, hsa-miR-5580-3p, hsa-miR-4747-5p, hsa-miR-1277-5p, hsa-miR-6873-5p, hsa-miR-4510, hsa-miR-134-3p, hsa-miR-665, hsa-miR-186-3p, hsa-miR-3925-3p, hsa-miR-4648, hsa-miR-766-3p, hsa-miR-205-3p, hsa-miR-7111-5p, hsa-miR-4318, hsa-miR-5196-5p, hsa-miR-4654, hsa-miR-6825-5p, hsa-miR-4725-3p, hsa-miR-4428, hsa-miR-6127, hsa-miR-1296-3p,
hsa-miR-656-3p, hsa-miR-765, hsa-miR-5010-5p, hsa-miR-5698, hsa-miR-1275, hsa-miR-5011-5p, hsa-miR-216a-5p, hsa-miR-4739, hsa-miR-6783-5p, hsa-miR-4511, hsa-miR-2276-5p, hsa-miR-6780b-5p, hsa-miR-6892-3p, hsa-miR-4433a-3p, hsa-miR-4756-5p, hsa-miR-4481, hsa-miR-1321, hsa-miR-6716-5p, hsa-miR-6130, hsa-miR-4472, hsa-miR-3671, hsa-miR-339-5p, hsa-miR-6133, hsa-miR-6870-5p, hsa-miR-6758-3p,
hsa-miR-190a-3p, hsa-miR-4745-5p, hsa-miR-7-1-3p
